Organism: Homo sapiens
Source: Probes & Drugs

Targets (4):
- CASP3 (caspase 3): biochemical pActivity 5.38
- SENP6 (SUMO specific peptidase 6): biochemical pActivity 5.7
- SENP7 (SUMO specific peptidase 7): biochemical pActivity 5.74
- SENP8 (SUMO peptidase family member, NEDD8 specific): biochemical pActivity 5.68

Compound: ML234 Analog
